# vascular type Ehlers-Danlos syndrome

Organism: Xenopus tropicalis
Source: Alliance of Genome Resources disease annotations
Evidence codes: IEA electronic annotation

An Ehlers-Danlos syndrome that has material basis in heterozygous mutation in the COL3A1 gene on chromosome 2q32 and that is characterized by the association of unexpected organ fragility (arterial/bowel/gravid uterine rupture) with inconstant physical features as thin, translucent skin, easy bruising and acrogeric traits.

Associated genes (1):
- col3a1 (collagen, type III, alpha 1 (Ehlers-Danlos syndrome type IV, autosomal dominant)): implicated via orthology, IEA based on COL3A1 (Hsa), Col3a1 (Mmu)

Identifier: DOID:14756
Synonyms: AUTOSOMAL DOMINANT EHLERS-DANLOS SYNDROME, VASCULAR TYPE; autosomal dominant type IV Ehlers-Danlos syndrome; EDSVASC; Ehlers Danlos Syndrome, arterial type; Ehlers Danlos syndrome, Ecchymotic type; Ehlers Danlos syndrome, Sack Barabas type
Parent terms: is a autosomal dominant disease; is a Ehlers-Danlos Syndrome Type 4
